Organism: Homo sapiens
Source: Harmonizome dataset GO Biological Process Annotations 2025
Set type: biological process
Association: gene-biological process associations from curated gene annotations
Measurement: association by literature curation

Genes (23):
SOX9 GATA4 BMP4 NOTCH1 ADAMTS5 BMP2 NANOS3 PROC ISL1 HEYL MDM4 DKK1 BMPR1A SMAD2 ENG TBX2 TBX20 FOXF1 CRELD1 HEY1 TGFB2 BMPR2 ACVRL1

Set: endocardial cushion development
The progression of a cardiac cushion over time, from its initial formation to the mature structure. The endocardial cushion is a specialized region of mesenchymal cells that will give rise to the heart septa and valves. (Gene Ontology, GO_0003197)
Link: http://amigo.geneontology.org/amigo/term/GO:0003197
